Organism: Rattus norvegicus
Source: Gene Ontology annotations
Aspect: biological process
Evidence codes: IBA biological aspect of ancestor; ISO sequence orthology

Genes annotated directly (4):
- C4bpb (complement component 4 binding protein, beta): involved in, ISO
- Susd4 (sushi domain containing 4): involved in, ISO
- C4bpa (complement component 4 binding protein, alpha): involved in, IBA; ISO
- Cd46 (CD46 molecule): involved in, IBA; ISO

Genes annotated directly: involved in, IBA (4):
- Cd46l1 (CD46 molecule like 1)
- Cr1l (complement C3b/C4b receptor 1 like)
- Cr2 (complement C3d receptor 2)
- Zp3r (zona pellucida 3 receptor)

GO term: negative regulation of complement activation, classical pathway
Any process that stops, prevents, or reduces the frequency, rate or extent of complement activation by the classical pathway.
Identifier: GO:0045959
Synonyms: down regulation of complement activation, classical pathway; down-regulation of complement activation, classical pathway; downregulation of complement activation, classical pathway; negative regulation of complement cascade, classical pathway
Parent terms: is a negative regulation of humoral immune response mediated by circulating immunoglobulin; is a regulation of complement activation, classical pathway; is a negative regulation of complement activation
Regulates: negatively regulates complement activation, classical pathway
